FCP1 (Saccharomyces cerevisiae): relations recorded in curated interaction databases

FCP1 interacts with CCR4 (BioGRID) [PMID 29158339]; LSM1 (BioGRID) [PMID 23222640]; NAB2 (BioGRID) [PMID 19840948]; NRD1 (BioGRID) [PMID 22892239]; NUF2 (BioGRID) [PMID 22875988]; SKP1 (BioGRID) [PMID 17634282]; SNX4 (BioGRID) [PMID 22875988]; VPS53 (BioGRID) [PMID 22875988].